Organism: Mus musculus
Source: miEAA, GO Annotations indirect mature

microRNAs (34):
mmu-miR-15b-5p, mmu-miR-129-5p, mmu-miR-203-3p, mmu-miR-149-5p, mmu-miR-3108-5p, mmu-miR-19b-3p, mmu-miR-1264-3p, mmu-miR-3470b, mmu-miR-216b-5p, mmu-miR-3087-3p, mmu-miR-30b-5p, mmu-miR-686, mmu-miR-328-3p, mmu-miR-3473c, mmu-miR-181b-5p, mmu-miR-1192, mmu-miR-5125, mmu-miR-495-3p, mmu-miR-3071-5p, mmu-miR-3110-5p, mmu-miR-322-5p, mmu-miR-717, mmu-miR-195a-5p, mmu-miR-1907, mmu-miR-15a-5p,
mmu-miR-24-3p, mmu-miR-3470a, mmu-miR-497a-5p, mmu-miR-16-5p, mmu-miR-376b-3p, mmu-miR-493-3p, mmu-miR-503-5p, mmu-miR-155-5p, mmu-miR-5119

microRNA set: isotype switching (GO:0045190)
